# RVE8 (AT3G09600) (part 3 of 3)

Organism: Arabidopsis thaliana
Source: AGRIS AtRegNet

DAP-seq targets, PMID 27203113, continued:
AT5G38290, AT5G38310, AT5G38320, AT5G38340, AT5G38350, AT5G38380, AT5G38440, AT5G38510, AT5G38550, AT5G38570, AT5G38690, AT5G38700, AT5G38705, AT5G38710, AT5G38750, AT5G38810, AT5G38910, AT5G38920, AT5G38960, AT5G38975, AT5G39000, AT5G39010, AT5G39095, AT5G39120, AT5G39205,
AT5G39240, AT5G39245, AT5G39250, AT5G39473, AT5G39540, AT5G39581, AT5G39785, AT5G39840, AT5G39850, AT5G39870, AT5G39895, AT5G39910, AT5G39920, AT5G39980, AT5G39995, AT5G40000, AT5G40020, AT5G40130, AT5G40140, AT5G40150, AT5G40180, AT5G40270, AT5G40275, AT5G40290, AT5G40316,
AT5G40320, AT5G40340, AT5G40460, AT5G40800, AT5G40810, AT5G40830, AT5G40860, AT5G41050, AT5G41100, AT5G41110, AT5G41290, AT5G41300, AT5G41320, AT5G41380, AT5G41390, AT5G41420, AT5G41430, AT5G41450, AT5G41460, AT5G41470, AT5G41494, AT5G41540, AT5G41580, AT5G41614, AT5G41630,
AT5G41660, AT5G41690, AT5G41720, AT5G41730, AT5G41774, AT5G41800, AT5G41810, AT5G41835, AT5G41850, AT5G41920, AT5G41940, AT5G42000, AT5G42146, AT5G42170, AT5G42190, AT5G42203, AT5G42223, AT5G42232, AT5G42310, AT5G42370, AT5G42420, AT5G42470, AT5G42510, AT5G42530, AT5G42570,
AT5G42610, AT5G42640, AT5G42645, AT5G42660, AT5G42670, AT5G42677, AT5G42825, AT5G42930, AT5G43105, AT5G43150, AT5G43211, AT5G43260, AT5G43390, AT5G43401, AT5G43405, AT5G43420, AT5G43460, AT5G43530, AT5G43550, AT5G43570, AT5G43680, AT5G43740, AT5G43745, AT5G43830, AT5G43920,
AT5G43930, AT5G44005, AT5G44010, AT5G44065, AT5G44150, AT5G44220, AT5G44250, AT5G44260, AT5G44286, AT5G44310, AT5G44360, AT5G44390, AT5G44495, AT5G44500, AT5G44530, AT5G44565, AT5G44568, AT5G44570, AT5G44572, AT5G44574, AT5G44578, AT5G44582, AT5G44585, AT5G44600, AT5G44680,
AT5G44705, AT5G44730, AT5G44820, AT5G44830, AT5G44840, AT5G44860, AT5G44910, AT5G44960, AT5G44973, AT5G45030, AT5G45085, AT5G45113, AT5G45120, AT5G45190, AT5G45200, AT5G45230, AT5G45275, AT5G45276, AT5G45310, AT5G45350, AT5G45440, AT5G45450, AT5G45500, AT5G45510, AT5G45520,
AT5G45560, AT5G45640, AT5G45660, AT5G45690, AT5G45790, AT5G45850, AT5G45973, AT5G46010, AT5G46020, AT5G46025, AT5G46040, AT5G46060, AT5G46130, AT5G46160, AT5G46260, AT5G46310, AT5G46510, AT5G46520, AT5G46530, AT5G46580, AT5G46595, AT5G46600, AT5G46645, AT5G46710, AT5G46720,
AT5G46820, AT5G46840, AT5G46873, AT5G46950, AT5G47020, AT5G47050, AT5G47060, AT5G47090, AT5G47130, AT5G47160, AT5G47229, AT5G47290, AT5G47300, AT5G47306, AT5G47330, AT5G47340, AT5G47390, AT5G47420, AT5G47435, AT5G47445, AT5G47690, AT5G47818, AT5G47928, AT5G47930, AT5G48020,
AT5G48110, AT5G48140, AT5G48175, AT5G48240, AT5G48270, AT5G48320, AT5G48420, AT5G48480, AT5G48490, AT5G48500, AT5G48510, AT5G48515, AT5G48590, AT5G48595, AT5G48655, AT5G48675, AT5G48710, AT5G48730, AT5G48750, AT5G48800, AT5G48900, AT5G49015, AT5G49110, AT5G49120, AT5G49130,
AT5G49138, AT5G49152, AT5G49170, AT5G49215, AT5G49260, AT5G49334, AT5G49380, AT5G49420, AT5G49430, AT5G49470, AT5G49525, AT5G49530, AT5G49555, AT5G49600, AT5G49640, AT5G49680, AT5G50020, AT5G50050, AT5G50060, AT5G50111, AT5G50130, AT5G50140, AT5G50150, AT5G50175, AT5G50290,
AT5G50310, AT5G50360, AT5G50361, AT5G50370, AT5G50450, AT5G50500, AT5G50740, AT5G50915, AT5G50930, AT5G50940, AT5G51090, AT5G51180, AT5G51380, AT5G51390, AT5G51410, AT5G51420, AT5G51470, AT5G51500, AT5G51570, AT5G51590, AT5G51680, AT5G51740, AT5G51770, AT5G51790, AT5G51795,
AT5G51800, AT5G51812, AT5G51840, AT5G52020, AT5G52050, AT5G52055, AT5G52330, AT5G52380, AT5G52410, AT5G52415, AT5G52450, AT5G52500, AT5G52530, AT5G52690, AT5G52710, AT5G52840, AT5G52882, AT5G52901, AT5G52940, AT5G53010, AT5G53048, AT5G53135, AT5G53140, AT5G53205, AT5G53240,
AT5G53420, AT5G53480, AT5G53486, AT5G53540, AT5G53592, AT5G53610, AT5G53710, AT5G53740, AT5G53770, AT5G53775, AT5G53905, AT5G53940, AT5G53960, AT5G54067, AT5G54130, AT5G54145, AT5G54340, AT5G54365, AT5G54400, AT5G54420, AT5G54450, AT5G54460, AT5G54540, AT5G54560, AT5G54569,
AT5G54620, AT5G54661, AT5G54790, AT5G54855, AT5G54870, AT5G54990, AT5G55056, AT5G55400, AT5G55410, AT5G55460, AT5G55505, AT5G55508, AT5G55560, AT5G55620, AT5G55650, AT5G55660, AT5G55856, AT5G55860, AT5G55875, AT5G55893, AT5G55970, AT5G56050, AT5G56060, AT5G56100, AT5G56140,
AT5G56190, AT5G56200, AT5G56240, AT5G56260, AT5G56350, AT5G56368, AT5G56390, AT5G56430, AT5G56460, AT5G56480, AT5G56520, AT5G56830, AT5G56840, AT5G56865, AT5G56890, AT5G56900, AT5G56960, AT5G56975, AT5G56980, AT5G57000, AT5G57040, AT5G57070, AT5G57150, AT5G57170, AT5G57210,
AT5G57340, AT5G57345, AT5G57370, AT5G57410, AT5G57480, AT5G57500, AT5G57655, AT5G57670, AT5G57790, AT5G58410, AT5G58420, AT5G58495, AT5G58510, AT5G58530, AT5G58660, AT5G58810, AT5G58820, AT5G58830, AT5G58840, AT5G58900, AT5G59000, AT5G59050, AT5G59080, AT5G59100, AT5G59350,
AT5G59450, AT5G59480, AT5G59500, AT5G59660, AT5G59680, AT5G59700, AT5G59760, AT5G59790, AT5G59950, AT5G59990, AT5G60000, AT5G60142, AT5G60190, AT5G60390, AT5G60470, AT5G60590, AT5G60680, AT5G60710, AT5G60720, AT5G60750, AT5G60760, AT5G60840, AT5G60930, AT5G61040, AT5G61110,
AT5G61140, AT5G61290, AT5G61350, AT5G61450, AT5G61470, AT5G61590, AT5G61620, AT5G61710, AT5G61830, AT5G61865, AT5G61890, AT5G61910, AT5G61990, AT5G62030, AT5G62110, AT5G62280, AT5G62330, AT5G62340, AT5G62360, AT5G62420, AT5G62440, AT5G62460, AT5G62510, AT5G62576, AT5G62580,
AT5G62720, AT5G62830, AT5G62865, AT5G62900, AT5G62910, AT5G63070, AT5G63150, AT5G63190, AT5G63220, AT5G63230, AT5G63250, AT5G63280, AT5G63340, AT5G63480, AT5G63490, AT5G63500, AT5G63620, AT5G63690, AT5G63940, AT5G63990, AT5G64010, AT5G64120, AT5G64130, AT5G64250, AT5G64341,
AT5G64342, AT5G64343, AT5G64395, AT5G64420, AT5G64590, AT5G64730, AT5G64735, AT5G64850, AT5G65040, AT5G65100, AT5G65130, AT5G65166, AT5G65207, AT5G65274, AT5G65300, AT5G65305, AT5G65340, AT5G65480, AT5G65500, AT5G65550, AT5G65600, AT5G65660, AT5G65850, AT5G65880, AT5G65925,
AT5G66053, AT5G66070, AT5G66290, AT5G66370, AT5G66430, AT5G66440, AT5G66530, AT5G66562, AT5G66564, AT5G66580, AT5G66607, AT5G66675, AT5G66710, AT5G66790, AT5G66800, AT5G66816, AT5G66820, AT5G66840, AT5G66950, AT5G67050, AT5G67120, AT5G67130, AT5G67290, AT5G67340, AT5G67390,
AT5G67411, AT5MAT, AtATG18a, ATATH8, ATB BETA, ATB' ALPHA, ATB' DELTA, ATBRXL2, ATC, AtCDC48B, ATCHX1, ATCSLA09, ATCSLA15, ATCSLB05, ATCTH, ATDOF4.2, ATE1, ATERDJ2A, ATG13, ATG2, ATG8B, ATG8D, ATH1, ATHAL3B, ATHB13,
AtHB23, ATHM2, ATHM3, ATI1, ATI2, AtIPCS2, ATJ6, ATK2, ATK4, ATKRS-1, ATL15, ATL4, ATL5, ATL8, ATM1, ATMAK3, ATMAP4K ALPHA1, ATMS1, AtMT4b, ATNTH1, ATOBGM, ATOZI1, ATPD, ATPI4K ALPHA, ATPMEPCRC,
AtPOT1a, ATPXG2, ATRER1C1, ATRX, AtRZ-1c, ATS1, ATS3, AtS40-3, ATSAC1B, ATSDI1, ATSIK, ATSTE24, ATSYP24, ATX1, ATXR2, ATXR6, AUF1, AUF2, AUR3, AUX1, AVA-P2, AVA-P4, AVP1, AXR1, AZI1,
B120, BAG2, BAG3, BAG6, BAP1, BAS1, BBD1, BBX13, BBX14, BBX15, BBX17, BBX18, BBX19, BBX21, BBX26, BBX28, BBX29, BBX31, BBX8, BCAT3, BCP1, BEL1, BET10, BET9, BETA-TIP,
BETA-VPE, BFT, BG3, BG5, BGAL1, BGAL10, BGAL15, BGAL2, BGAL4, BGAL5, BGL2, BGLU1, BGLU10, BGLU16, BGLU18, BGLU21, BGLU22, BGLU24, BGLU27, BGLU28, BGLU29, BGLU31, BGLU32, BGLU33, BGLU34,
BGLU4, BGLU42, BGLU44, BGLU45, BGLU6, BGLU8, bHLH071, bHLH093, BHLH100, bHLH121, bHLH34, bHLH39, BHLH92, BI1, BIG, BIGYIN, BIP1, BIR1, BLH2, BLH3, BLH4, BLH5, BLH6, BLH7, BNQ2,
BOA, BON3, BOP1, BOP2, BOR1, BOR4, BOR5, BPA1, BPC1, BPC2, BPC3, BPEp, BPG2, BPM6, BPS1, BR6OX2, BRC1, BRD4, BRG1, BRG2, BRI1, BRK1, BRL1, BRL3, BRU6,
BRXL1, BS1, BSK10, BSK2, BSK8, BSL3, BST1, BSU1, BT1, BT4, BUB3.2, BUD2, BZIP24, BZIP28, bZIP4, bZIP42, bZIP44, BZIP49, BZIP53, bZIP6, BZS1, c-NAD-MDH1, C/VIF1, C/VIF2, CAB1,
CAB2, CAC2, CAD5, CAF1, CAK4, CalS7, CAM4, CAM5, CAM7, CAM8, CAMS1, Cand1, Cand3, Cand8, CAO, CARB, CASP, CASP3, CAT1, CAT3, CAX1, CAX5, CB5-A, CB5-C, CBF1,
CBF2, CBF4, CBL2, CBL8, CBL9, CBP20, CBP60G, CBSX3, CBSX6, CCB3, CCB4, CCD8, CcdA, CCL, CCR1, CCR2, CCR3, CCT, CDC2, CDC20.3, cdc2cAt, CDC48B, CDF1, CDKD1;3, CDKE;1,
CDPK9, CDR1, CDS1, CDS4, CDT1B, CEJ1, CEL3, CEL5, CER10, CER2, CESA6, CEV1, CF9, CGL1, CHL, CHR11, CHR18, CHR4, CHR40, CHUP1, CHX10, CHX11, CHX15, CHX17, CHX18,
CHX24, CHX26, CIA2, cICDH, CID12, CID3, CID6, CID9, CINV1, CIP111, CIPK1, CIPK16, CIPK17, CIPK20, CIPK21, CIPK23, CIPK25, CIPK26, CIPK4, CIPK5, CIPK7, CIPK9, CKA2, CKI1, ckl5,
ckl7, ckl8, CKX2, CKX5, CLC-C, CLE11, CLE12, CLE14, CLE16, CLE18, CLE19, CLE2, CLE4, CLE40, CLE41, CLE43, CLE45, CLE6, CLE7, CLH2, CLL2, CLPB2, CLPP5, CLT2, CLT3,
CLV3, CM1, CM3, CML23, CML43, CMPG2, CMT1, CMT2, CMT3, CNGC15, CNGC18, CNGC5, CNGC8, COBL11, COL5, COL9, COPT2, COPT3, COR15B, COR27, COR413-PM1, COR47, CP1, CP29, CPISCA,
CPK13, CPK15, CPK17, CPK18, CPK19, CPK22, CPK23, CPK30, CPK31, CPK32, CPK4, CPL1, CPL5, CPN20, CPN60B, CPNIFS, CPSRP54, cPT4, cPT5, CPUORF47, CRC, CRCK1, CRCK2, CRCK3, CRF1,
CRF10, CRF11, CRF12, CRF2, CRF3, CRF4, CRF9, CRK, CRK13, CRK19, CRK3, CRK32, CRK39, CRN, CRR7, CRT1, CRT1a, CRTISO, CRY1, CSLA02, CSLA11, CSLD3, CSLG2, CSLG3, CSN5A,
CSN6A, CSTF64, CSTF77, CTC1, CTEXP, CTF7, CUC1, CUC2, CUC3, CUE1, CUL2, CVP2, CW14, cwINV6, CWLP, CXE16, CXIP2, CXXS1, CYC1BAT, CYCA2;1, CYCA2;3, CYCA3;1, CYCA3;4, CYCB1;4, CYCB2;3,
CYCD2;1, CYCD3;1, CYCD4;1, CYCD4;2, CYCD5;1, CYCD6;1, CYCD7;1, CYCH;1, CYCJ18, CYCP4;1, CYCT1;1, CYCT1;3, CYL1, CYP38, CYP5, CYP51G1, CYP59, CYP702A1, CYP702A2, CYP702A5, CYP705A1, CYP705A13, CYP705A16, CYP705A18, CYP705A2,
CYP705A22, CYP705A24, CYP705A25, CYP705A3, CYP705A32, CYP705A4, CYP706A6, CYP706A7, CYP707A1, CYP707A2, CYP708A1, CYP708A2, CYP708A3, CYP709B1, CYP71, CYP710A4, CYP714A2, CYP716A1, CYP718, CYP71A12, CYP71A14, CYP71A15, CYP71A16, CYP71B11, CYP71B12,
CYP71B14, CYP71B22, CYP71B25, CYP71B26, CYP71B35, CYP71B38, CYP71B5, CYP71B8, CYP722A1, CYP72A10, CYP72A14, CYP72C1, CYP735A1, CYP735A2, CYP76C2, CYP76C5, CYP76C6, CYP77A9, CYP78A10, CYP78A5, CYP78A8, CYP78A9, CYP79B2, CYP79C1, CYP81D5,
CYP81F3, CYP83A1, CYP83B1, CYP86A7, CYP86C1, CYP86C4, CYP87A2, CYP88A3, CYP89A2, CYP89A6, CYP89A9, CYP90D1, CYP94B1, CYP94C1, CYP94D1, CYP94D2, CYP96A10, CYP96A15, CYP96A4, CYP96A5, CYSB, CYTC-2, D27, D6PK, DA1,
DAA1, DAC, DAD1, DAD2, DAG1, DAG2, DAR6, DCF, DCL1, DCL2, DCP2, DCP5-L, DD18, DD46, DDB1A, DDF1, ddf2, DEAR2, DEAR3, DECOY, DEG1, DEG11, DEG4, DEG7, DEK1,
DEL2, DELTA-VPE, DER1, DER2.2, DFB, DFL1, DFL2, DG1, DGAT3, DGK3, DHS, DI21, DIC3, DIN10, DIN11, DIN2, DIP2, DIR5, DIS2, DiT2.2, DL1, DL1B, DL1E, DME, DML3,
DMR6, DMS11, DND1, DOF1, DOF2, DOF4.3, DOF4.5, DOF4.7, DOF6, DOG1, DOT4, DOT5, DPA4, DPB2, DPBF2, DPE2, DRD1, DREB1A, DREB2A, DREB2B, DREB2C, DRP3B, DRP4D, DRP5A, DRT100,
DSS1(I), DTX35, DUF8, DWA1, DWF4, DXPS1, DYL1, DYW1, E1 ALPHA, E13L3, EARLI1, EB1a, EBF1, EBF2, EBS1, ECA4, ECH2, ECIP1, ECT11, ECT5, ECT6, ECT9, EDA1, EDA10, EDA12,
EDA14, EDA18, EDA24, EDA34, EDA35, EDA40, EDA5, EDA6, EDL2, EER4, EGY1, EHB1, EHD1, EHD2, EID1, EIF3A, EIF3B-2, EIF4A-III, eIF4E3, eIF6A, eIF6B, EIL1, EIL2, EIR1, ELF3,
ELF4, ELF4-L3, ELF5, ELF5A-1, ELF7, ELI3-1, ELI3-2, ELIP1, ELO3, ELP, ELP1, ELP6, EM1, EMB1030, emb1129, EMB1241, EMB1270, EMB1444, EMB1674, emb1796, EMB1968, EMB2016, emb2076, EMB2107, emb2204,
EMB2247, emb2386, emb2394, emb2410, emb2458, EMB2730, emb2746, EMB2754, EMB2756, EMB2763, EMB2765, EMB2773, EMB2786, EMB2788, EMB2820, EMB3006, EMB3103, EMB3111, EMB976, EME1B, EMF1, EMF2, ENODL1, ENODL12, ENODL16,
ENODL5, ENODL9, ENP, EPF2, EPR1, ERD15, ERD3, ERD5, ERD6, ERD7, ERF-1, ERF1, ERF11, ERF12, ERF13, ERF14, ERF15, ERF38, ERF6, ERF7, ERF9, ERMO2, ESE3, ESL1, ESP,
ETG1, ETR1, ETR2, ETT, EULS3, EXGT-A3, EXL2, EXL3, EXL4, EXL5, EXLB1, EXO70D1, EXO70E1, EXO70F1, EXO70G1, EXP26, EXPA11, EXPA12, EXPA15, EXPA2, EXPA23, EXPA9, EXPB1, EXT13, EXT4,
F3H, FAB1A, FAB1B, FAB1C, FAB1D, FAD3, FAH1, FAH2, FAO3, FAR1, FAR5, FAS1, FBA4, FBA5, FBA6, FBH2, FBH4, FBR12, FBS1, FBS3, FBW2, FD, FD3, FEI1, FEI2,
FER1, FER2, FEZ, FH4, FHL, FIB, FIB4, FIM1, FIP1, FKBP13, FKF1, FLA10, FLA17, FLA18, FLA7, FLN1, FLOT1, FLP, FLS1, FLS2, FLS4, FMA, FMO, FNR2, FP6,
FPF1, FQR1, FRA8, FRD3, FRK1, FRO3, FRO4, FRO5, FRO8, FRUCT5, FSD1, FSD2, FT, FTRA1, FTRA2, ftsh3, ftsh4, FUC95A, FUR1, FUT11, FUT12, FUT3, FUT4, FWA, FYD,
FYPP1, FZR2, FZR3, G18E, G3Pp1, G6PD5, G6PD6, GA1, GA2, GA20OX1, GA20OX3, GA2OX2, GA2OX6, GA3OX1, GA3OX2, GA3OX3, GAD2, GAD4, GAD5, GAE5, GAE6, GALS3, GALT1, GAMMA CAL2, GAMMA-VPE,
GAMT2, GAPB, GAPCP-1, GASA2, GASA4, GASA5, GASA6, GATA1, GATA11, GATA12, GATA13, GATA20, GATA29, GATA3, GATA4, GATA5, GATA9, GATL7, GB2, GBF1, GBF4, GC1, GC6, GCL1, GCT,
GDU1, GDU2, GDU3, GDU4, GDU5, GDU6, GEK1, GEM, GER3, GGP1, GGPS1, GGPS4, GGR, GH3.4, GH9B13, GH9B6, GH9B9, GH9C3, GID1C, GIK, GILP, GIP2, GL22, GL3, GlcNAc1pUT1,
GLE1, GLIP1, GLIP7, GLK2, GLL22, GLN1;4, GLP4, GLP9, GLR2.2, GLTP2, GLTP3, GLU1, GLX2-1, GLYI7, GLYI8, GME, GMI1, GN, GNC, GNL2, GolS10, GolS4, GONST1, GORK, GP ALPHA 1,
GPAT3, GPAT6, GPP1, GPT, GPT2, GPX2, GPX6, GR-RBP2, GR1, GRF11, GRF13, GRF2, GRF5, GRF6, GRF7, GRIK1, GRP14, GRP16, GRP2, GRP3S, GRP7, GSL03, GSL05, GSL1, GSL10,
GSO2, GSR 1, GSR2, GSTF12, GSTF2, GSTF9, GSTL3, GSTU10, GSTU12, GSTU15, GSTU26, GSTU27, GSTU8, GT13, GT18, GTE7, GTE8, GTG1, GTR1, GTR2, GulLO2, GulLO7, GUS1, GUS3, GUT15,
GYRA, GYRB3, HA1, HA11, HA2, HA5, HA7, HA8, HAB1, HAF01, HAF2, HAG1, HAI2, HAM3, HAT14, HAT22, HB-1, HB-12, HB-3, HB-7, HB-8, HB17, HB18, HB2, HB22,
HB23, HB26, HB31, HB33, HB34, HB40, HB5, HB53, HB6, HBI1, HCAR, HCC1, HCF101, HCF136, HCF243, HDA15, HDA7, HDG10, HDG11, HDG12, HDG2, HDG3, HDG8, HEC2, HEI10,
HEMA1, HEMA2, hemb2, HEMD, HEMG2, HESO1, HHP4, HIPL2, HIPP20, HIPP21, HIPP22, HIPP25, HISN5B, HIT1, HK1, HKL3, HKT1, HLS1, HMA2, HMA4, HMGB2, HMGB3, HMT-1, HMT3, HOL2,
Hop1, HOS3-1, HPL1, HPT1, HRD, HRS1, HSBP, HSC70-1, HSD5, HSFA1D, HSFA3, HSFA6B, HSFA8, HSL1, HSL2, HSP1, HSP17.6II, HSP81-2, HSPRO2, HTB9, HTR12, HVA22A, HVA22E, HVA22K, HVT1,
HXK3, HY5, HYD1, HYP1, IAA1, IAA14, IAA16, IAA19, IAA28, IAA33, IAA5, IAA7, IAGLU, IAMT1, IBH1, IBR3, IBS1, ICK3, ICK6, ICME-LIKE2, ICS2, ICU2, IDD12, IDD14, IDD16,
IDD2, IDD4, IDD5, IDH1, IDL4, IGMT2, IGMT4, IGMT5, IGPD, IIL1, IKU1, ILL6, ILR2, IMPA-8, IMS2, IND, INO80, INT2, IOS1, IP5PII, IPS1, IPT1, IPT2, IPT3, IPT4,
IPT5, IPT7, IPT8, IQD1, IQD12, IQD13, IQD14, iqd15, iqd2, IQD26, IQD27, IQD28, IREG3, IRT1, IRX12, IRX3, ISA1, ISA3, ISU1, ITPK1, IVD, J11, J3, J8, JAG,
JAL34, JAZ1, JAZ10, JKD, JMJ18, JMJD5, JMT, JR1, JRG21, KAB1, KAK, KAN, KAN2, KAN3, KAO2, KASI, KAT1, KAT2, KCO3, KCO5, KCO6, KCS13, KCS17, KCS6, KCS8,
KDTA, KEA1, KEA5, KIN10, KIS, KNAT1, KNAT3, KNAT4, KNAT5, KNAT6, KP1, KRP2, KRP6, KT1, KTI1, KUF1, KUP9, La1, LAC1, LAC12, LAC14, LAC3, LAC6, LACS1, LACS3,
LACS9, LARP6a, LAX2, LBD10, LBD11, LBD16, LBD18, LBD29, LBD33, LBD35, LBD37, LBD39, LBD40, LBD42, LBD5, LBD8, LBO1, LCBK1, LCR1, LCR12, LCR16, LCR17, LCR19, LCR3, LCR30,
LCR31, LCR35, LCR36, LCR37, LCR38, LCR4, LCR40, LCR42, LCR44, LCR47, LCR49, LCR5, LCR51, LCR52, LCR53, LCR56, LCR59, LCR6, LCR61, LCR66, LCR67, LCR69, LCR7, LCR72, LCR73,
LCR75, LCR8, LCR81, LCR84, LCR86, LCV2, LDL2, LDL3, LEA14, LEA3, LECRKA4.2, LEJ1, LEJ2, LETM1, LFR, LFY, LGO, LGT8, LHB1B1, LHCA4, Lhca5, LHCB2.1, LHCB4.3, LHT1, LHT2,
LINC1, LINC2, LIS, LKP2, LNG1, LOG1, LOG2, LOG3, LOG4, LOH2, LOL1, LON1, LON2, LON3, LOV1, LOX1, LOX3, LOX5, LOX6, LPAT4, LPLAT1, LPP2, LPPepsilon2, LPR2, LpxB,
LQY1, LRP1, LRX3, LSD1, LSH1, LSH10, LSH2, LSM1A, LSM3B, LSM8, LSP1, LST8-2, LTI78, LTL1, LTP3, LTP4, LTP5, LTPG2, LUG, LUH, LUL3, LUP1, LUP2, LYK3, LYK4,
MAA3, MAB1, MAC3B, MAD1, MAF1, MAF4, MAG2, MAK10, MAKR1, MAKR3, MAKR4, MAM1, MAML-4, MAN1, MAN5, MAP18, MAP1C, MAP1D, MAP65-1, MAP65-4, MAP65-7, MAP65-9, MAPKKK13, MAPKKK15, MAPKKK19,
MAPKKK20, MAT3, MBD12, MBD13, MBF1B, MC6, MCM2, MCM5, MCM6, MCT1, MDAR4, MDP40, MEA, MED19A, MEE11, MEE12, MEE13, MEE14, MEE16, MEE18, MEE22, MEE3, MEE34, MEE50, MEE53,
MEE55, MEE59, MEE62, MEE66, MEE69, MEE8, MEF18, MEF29, MEKK1, MEKK3, MEMB12, MEO, MES11, MES12, MES17, MES18, MET1, MFDX2, MFP1, MFP2, MGDC, MGH3, MGP, MGP1, MGT3,
MGT5, MHX, MIA40, MIF1, MIF2, MIF3, MIM, MINE1, MIOX1, MIOX2, MIOX4, MIR156c, MIR156d, MIR157a, MIR157b, MIR159a, MIR159b, MIR160a, MIR164b, MIR164c, MIR165a, MIR166a, MIR166d, MIR166e, MIR166g,
MIR168a, MIR169j, MIR171a, MIR172a, MIR172b, MIR172d, MIR173, MIR319b, MIR319c, MIR391, MIR393a, MIR394b, MIR396a, MIR397a, MIR397b, MIR399b, MIR403, MIR414, MIR416, MIR447a, MIR447b, MIR773a, MIR777, MIR779, MIR780,
MIR828, MIR832, MIR844, MIR847, MIR850, MIR853, MIR865, MIR867, MIR870, MIRO1, MIRO2, MIRO3, MIS12, MKK10, MKK9, MKS1, ML1, ML4, MLH1, MLO12, MLO2, MLO3, MLO9, MLP168, MLP328,
MLP329, MLP423, MLS, mMDH1, mMDH2, MMH-1, MMT, MMZ1, MMZ3, MNP, MOS14, MOS4, MOS7, MP, MPC, MPK14, MPK15, MPK18, MPK20, MPK5, MPK6, MPK7, MPK9, MRB1, MRE11,
MRU1, MSBP1, MSH4, MSH5, MSH7, MSL2, MSL3, MSL9, MSRB2, MSRB5, MSRB6, MSRB7, MSS1, MT1C, MT2A, mtHsc70-1, MTM1, MTM2, MTO1, MTO2, MTR4, MUB1, MUB2, MUG1, MUG7,
MUM2, MUR4, MURE, MYA1, MYB104, MYB105, MYB107, MYB108, MYB110, MYB111, MYB114, MYB117, MYB118, MYB119, MYB12, MYB121, MYB122, MYB14, MYB2, MYB22, MYB23, MYB3, MYB30, MYB305, MYB3R-3,
MYB3R2, MYB4, MYB41, MYB43, MYB47, MYB49, MYB4R1, MYB54, MYB56, MYB59, MYB6, MYB61, MYB63, MYB64, MYB66, MYB67, MYB68, MYB7, MYB73, MYB74, MYB78, MYB79, MYB81, MYB82, MYB84,
MYB88, MYB90, MYB92, MYB94, MYB95, MYB98, MYB99, MYBL2, MYC3, MYR1, NAC001, NAC007, NAC010, NAC012, NAC019, NAC044, NAC046, NAC047, NAC050, NAC053, NAC061, NAC071, NAC074, NAC083, NAC089,
NAC090, NAC099, NAC1, NAC100, NAC3, NAC6, NACA5, NADK1, NADP-ME2, NADP-ME3, NAI2, NAKR1, NAKR2, NAKR3, NAP12, NAP1;1, NAPRT1, NAPRT2, NAT12, NAT7, NBR1, NCED2, NCED4, NCED5, NDA2,
NdhT, NdhU, NDL2, NDL3, NDR1, NDT2, NERD, NET1B, NET1C, NF-YA10, NF-YA2, NF-YA4, NF-YA7, NF-YB1, NF-YC3, NF-YC5, NF-YC7, NF-YC8, NFU4, NFXL2, NGA2, NGA3, NGA4, NHL1, NHL2,
NHL25, NHL3, NHL8, NHO1, NHX2, NIA1, NIA2, NIG, NIH, NIK2, NIK3, NIMIN1, NIP4;1, NIP4;2, NIP5;1, NIR1, NIT3, NIT4, NLA, NLM1, NLP7, NodGS, NOGC1, NOL, NOV,
NP1, nPAP, NPC2, NPGR2, NPQ1, NPQ6, NPR1, NPSN11, NPSN12, NPU, NRP1, NRP2, NRPA1, NRPB6B, NRPB7, NRPC1, NRPD2A, NRPD2B, NRT1.1, NRT1.5, NRT1.7, NRT1.8, NRT1:2, NRT2:1, NSH3,
NSP1, NST-K1, NST1, NTH2, NTL8, NTMC2T4, NTT, NUA, NUB1, NUDT17, NUDT8, NUDT9, NUDX14, NUFIP, NUP1, NYC1, NYE1, OASC, OBP3, OCT1, OEP16-1, OFP1, OFP12, OFP13, OFP15,
OFP16, OFP17, OFP3, OFP7, OFP9, OLEO3, OLI2, OPT2, OPT9, ORP1B, ORP2A, ORP4C, OST1, OTLD1, OTP51, OTP80, OTP84, OTS2, OVA6, OXA1, OXP1, OXS3, OZF1, OZF2, OZS1,
P1R1, P58IPK, P5CR, P5CS1, PAA1, PAB2, PAB3, PAB4, PAB5, PAB7, PAD2, PAD3, PAD4, PAE2, PAF2, PAH2, PAL1, PAL2, PAL3, PANK2, PAO1, PAO2, PAO4, PAO5, PAP10,
PAP11, PAP19, PAP3, PAP6, PAP7, PAP8, PAPP2C, PAPS1, PARP2, PARVUS, PATL1, PATL2, PBG1, PBL1, PBP1, PBRP, PCAP1, PCK2, PCL1, PCN, PCR1, PCS2, PDC2, PDCB4, PDCB5,
PDE135, PDE327, PDE329, PDE338, PDF2, PDF2.1, PDIL1-4, PDIL5-1, PDIL5-2, PDIL5-3, PDK, PDK1, PDLP6, PDS3, PDX2, PE11, PECT1, PEI1, PEL1, PEL3, PEN1, PEN2, PEN3, PEPR2, PER4,
PER64, PERK1, PERK4, PERK7, PES1, PES2, PEX1, PEX11B, PEX11D, PEX11E, PEX12, PEX22, PEX4, PEX5, PFA-DSP1, PFA-DSP4, PFD1, PFD3, PFK3, PFK6, PFK7, PG1, PG2, PGAZAT, PGL1,
PGL2, PGL34, PGM, PGP10, PGR5-LIKE A, PGRL1B, PGSIP4, PGSIP8, PHB3, PHE1, PHF1, PHL1, PHO1, PHO2, PHR1, PHS1, PHS2, PHT1;1, PHT1;2, PHT1;3, PHT1;6, PHT1;8, PHT2;1, PHYA, PHYLLO,
PI-4KBETA2, PI4K GAMMA 7, PID, PID2, PIF7, PIFI, PIL1, PIL2, PIL5, PIN1, PIN1AT, PIN5, PIN6, PIN7, PIP2;5, PIP2;8, PIP5K2, PIP5K9, PIRL4, PIRL8, PIRL9, PIT1, PK1B, PKp3, PKR2,
PKS1, PKT3, PLA-I{beta]2, PLA2-ALPHA, PLA2-BETA, PLA2-DELTA, PLA2A, PLAT3, PLC1, PLC2, PLC4, PLDALPHA2, PLDBETA1, PLDP1, PLDP2, PLIM2a, PLL1, PLL4, PLP8, PLP9, PLPB, PLT1, PLT2, PMDH1, PME1,
PME2, PME31, PME38, PME61, PMS1, PMT1, PMT2, PMT5, PMT6, PnsB3, PnsL1, PNT1, POK2, POLD4, Pol{lambda}, PORA, PORB, PP2-A11, PP2-A12, PP2-A13, PP2-A14, PP2-A15, PP2-A2, PP2-A3, PP2-A4,
PP2-A5, PP2-B12, PP2-B13, PP2-B2, PP2CA, PPa2, PPa6, PPC2, PPC4, PPCK1, PPD5, PPDK, PPI1, PPI2, PPX2, PR-1-LIKE, PR1, PRA1.B2, PRA1.E, PRA1.F1, PRA1.H, PREP1, PRH75, PRK3, PRMT4B,
PROPEP1, PROPEP3, PRORP2, PRP39-2, PRP4, PRP40A, PRP40B, PRPS20, PRR3, PRR5, PRR9, PRS3, PRXR1, PS2, PSAD-1, PSAL, PSBP-1, PSK1, PSK4, PSKR1, PSS1, PTAC12, PTAC17, PTAC4, PTB2,
PTL, PTR5, PUB12, PUB26, PUB39, PUB8, PUB9, PUCHI, PUM11, PUM12, PUM14, PUM17, PUM24, PUM25, PUM7, PUP1, PUP11, PUP18, PUP2, PUT5, PUX1, PUX2, PUX4, PWD, PXY,
PYD4, PYK10, PYL12, PYL13, PYL6, QRT1, QRT2, QS, QUA3, QUL2, QWRF8, QWRF9, RAB1A, RAB7A, RABA1e, RABA2c, RABA5a, RABC2b, RABE1c, RABG1, RABG3c, RABG3d, RABG3E, RAC10, RAC2,
RAD5, RAD50, RAD51B, RAD51C, RALF23, RALFL10, RALFL19, RALFL24, RALFL26, RALFL28, RALFL29, RALFL30, RALFL32, RALFL4, RALFL8, RAN1, RAN4, RAP2.10, RAP2.2, RAP2.4, RAP2.6, Rap2.6L, RAP2.7, RAP2.9, RAPTOR1,
RARE1, RAS1, RAV1, RAV2, RBCS3B, RbcX1, RBE, RBL, RBL3, RBL6, RBOH F, RBP1, RBP47A, RBP47B, RBP47C, RBR1, RCAR3, RCI2A, RCI2B, RCI3, RCN1, RD19, RD21A, RD22, RDR6,
RDUF1, RECA2, RECA3, RECQ4A, RecQl3, REP, REV, RFC1, RGE1, RGF5, RGF8, RGF9, RGL3, RGP1, RGP2, RGTA1, RGXT3, RHA1, RHA1A, RHA3A, RHA3B, RHD4, RHF1A, RHF2A, RHL41,
RHS12, RHS14, RIBA2, RIC10, RIC5, RIC7, RIK, RIN13, RING, RING1B, RIP1, RIP3, RK3, RKF1, RKP, RL1, RL2, RL6, RLP15, RLP4, RLP42, RLP43, RLP44, RLP5, RLP7,
RMA1, RMA2, RMA3, RMI1, RNR2A, RNR2B, ROC1, ROC2, ROC3, ROC5, ROD1, ROPGEF1, ROPGEF10, ROPGEF11, ROPGEF3, ROPGEF5, ROPGEF6, ROPGEF7, ROPGEF8, ROT3, ROXY1, RPA, RPA1A, RPA32B, RPA70D,
RPE, RPK1, RPL15, RPM1, RPN12b, RPP27, RPS1, rps15ae, RPS2, RPS6, RPSAb, RPT2, RR16, RR19, RR20, RR21, RR22, RR23, RRP4, RS31, RS31a, RS40, RS41, RSH3, RSH4,
RSL2, RSU1, RSZ21, RTFL11, RTFL16, RTFL18, RTFL2, RTFL21, RTL3, RTV1, RUB1, RUG1, RVE1, RVE2, RVE8, SAB, SAC51, SAC8, SADHU1-2, SADHU3-1, SADHU5-1, SADHU6-1, SADHU9-1, SAE2, SAG20,
SAG24, SAH7, SAHH2, SAMC1, SAP7, SAR1, SAR2, SARD1, SAUR29, SAUR36, SAUR9, SBE2.1, SBE2.2, SBH1, SBT1.3, SBT4.12, SBT4.13, SBT5.4, SC3, SCAMP5, SCC3, SCL13, SCL14, SCL21, SCL33,
SCL5, SCN1, SCO1, scpl10, SCPL11, SCPL13, scpl14, scpl18, scpl20, scpl21, scpl25, scpl26, scpl29, SCPL32, SCPL34, scpl35, SCPL45, scpl48, SCPL51, SCPL9, SCRL10, SCRL12, SCRL18, SCRL20, SCRL26,
SCRL3, SCRL6, SCRL7, SDE3, SDF2, SDG11, SDG2, SDG21, SDG25, SDG4, SDH8, SDR2, SDR4, SEC15B, SEC1A, SEC1B, SEC3A, SEC6, SEC61 BETA, SEC8, SEH1H, SEP1, SERK4, SERK5, SERPIN1,
SEX1, SEX4, SFC, SFH3, SFP1, SFP2, SFR6, SGB1, SGF29b, SGR2, SGR9, SGT1A, SGT1B, SHA1, SHH2, SHI, SHM1, SHM3, SHM6, SHM7, SHN1, SHN3, SHP1, SHR, SHV2,
SHV3, SIAR1, SIGC, SIP2;1, SIP3, SIRANBP, SK 11, SK1, SK21, SK32, SK5, SK9, SKdZeta, SKIP2, SKOR, SKP2B, sks16, sks18, sks5, SKS6, SLAH1, SLAH4, SLD1, SLK1, SLK2,
SLO1, SLP2, SLP3, SLT1, SLY2, SMAP2, SMC3, SMC5, SMC6A, SMG7, SMO1-1, SMO2-1, SMZ, SNAP30, SNAP33, SNC1, SNC4, SNF7.2, SNG1, SNI1, SNL2, SNM1, SNOR105, SNOR77, SnRK1.3,
SNRK2.2, SNRK2.3, SNRK2.9, SOB3, SOB5, SOBIR1, SOG1, SOL1, SOM, SON1, SOS2, SOS3, SP1L1, SP1L5, SPA1, SPCH, SPDS2, SPDS3, SPK1, SPL10, SPL14, SPL3, SPL7, SPL8, SPL9,
SPO11-2, SPP1, SPPL4, SPS1F, SPT, SPX1, SPY, SQE3, SQP2, SQS2, SR1, SRF2, SRF3, SRF6, SRFR1, SRO2, SRP3, SRS4, SRT1, SS4, SSI2, SSL1, SSL2, SSL4, SSN2,
SSP, ST4A, STOP1, STP1, STP14, STP2, STP4, STRS1, STT3B, SUA, SUC2, SUE4, SULTR1;1, SULTR2;1, SULTR3;1, SULTR3;4, SULTR3;5, SUMM2, SUP, SUR1, SUS1, SUS4, SUS5, SUT4, SUV2,
SUVH2, SUVH5, SUVH7, SUVH9, SUVR2, SVB, SVP, SVR1, SVR7, SWEET10, SWEET11, SWEET13, SWEET14, SWEET3, SWEET4, SWEET8, SWEET9, SWI1, SWN, SYN4, SYNC1, SYP124, SYP31, SYP72, SYTD,
TADA, TAF2, TAF4, TAFII15, TAFII59, TAG1, TAP38, TAP46, TAS1A, TAS1B, TBL20, TBL22, TBL26, TBL31, TBL33, TBL39, TBL41, TBL43, TBP1, TCP-1, TCP1, TCP11, TCP12, TCP14, TCP15,
TCP17, TCP2, TCX2, TDR1, TEJ, TEM1, TES, TET14, TET3, TET4, TET5, TEX1, TFIIB, TGA10, TGA4, TGA6, THA1, THAS1, THE1, THI1, THIC, THM1, THO1, THY-2, TIC,
Tic20-I, Tic20-V, TIFY10B, TIFY7, TIL2, TIM, TINY2, TIP2, TIP5;1, TIR1, TK1b, TKI1, TKPR2, TLL1, TLP1, TLP4, TLP5, TLP7, TMK1, TMKL1, TMT1, TMT2, TMT3, TNO1, tny,
TOC1, TOC33, TOE2, TOE3, TOM20-3, TOM2A, TON1A, TOP1ALPHA, TOP3A, TOPP3, TOPP4, TPK1, TPL, TPPB, TPPC, TPPD, TPPE, TPPG, TPPH, TPPI, TPR13, TPR2, TPR9, TPS03, TPS1,
TPS10, TPS11, TPS2, TPS21, TPS3, TPS4, TPS7, TPS9, TPX1, TPX2, TRANS11, TRB1, TRFL2, TRFL5, TRM13, TRM17, TRM18, TRM20, TRM22, TRM27, TRM28, TRM33, TRM4, TRM9, TRN1,
TRP1, TRX2, TRX3, TRY, TRZ1, TS1, TSA1, TSB1, TSD2, TSF, TSO1, TT10, TT2, TT4, TTL3, TTN1, TTN5, TTN8, TUA2, TUA6, TUB1, TUB2, TUB4, TUB5, TUB8,
TUB9, Tudor1, TXND9, TZP, U2.6, UAP56a, UBC10, UBC12, UBC13, UBC14, UBC16, UBC17, UBC25, UBC29, UBC31, UBC34, UBC4, UBP13, UBP15, UBP17, UBP20, UBP22, UBP26, UBP3, UBQ10,
UBQ14, UBQ3, UBQ6, UCL1, UCN, UCNL, UCP5, UGD2, UGE2, UGP1, UGP2, UGP3, UGT71B8, UGT72E1, UGT73B1, UGT73C1, UGT73D1, UGT74F1, UGT75B2, UGT76D1, UGT78D3, UGT80B1, UGT84A2, UGT84A3, UGT84A4,
UGT85A1, UGT85A5, UGT88A1, UKL4, ULP1B, ULP1D, UMAMIT1, UMAMIT10, UMAMIT12, UMAMIT14, UMAMIT17, UMAMIT2, UMAMIT22, UMAMIT30, UMAMIT31, UMAMIT32, UMAMIT35, UMAMIT36, UMAMIT4, UMAMIT40, UMAMIT43-psi, UMAMIT47, UNE11, UNE14, UNE2,
UNE4, UPB1, UPL4, UPP, UPS5, USPL1, UTR1, UTR2, UTR6, UVH3, UVR8, VAMP713, VAMP714, VAMP728, VATG3, VDAC1, VEL2, VGD1, VGDH1, VGT1, VHA-A, VHA-A1, VIN3, VIP4, VIP5,
VLN4, VND7, VPS15, VPS2.1, VPS20.1, VPS24.1, VPS24.2, VPS34, VPS35C, VRN5, VSP1, VSR1, VSR2, VTC4, VTE5, WAT1, WAVE5, WCRKC1, WDR55, WDR5b, WHY3, WIN1, WIP3, WLIM1, WLIM2a,
WNK7, WNK9, WOX10, WOX11, WOX14, WOX2, WOX4, WPP3, WR3, WRI1, WRKY10, WRKY14, WRKY21, WRKY25, WRKY27, WRKY29, WRKY31, WRKY38, WRKY39, WRKY40, WRKY41, WRKY42, WRKY48, WRKY49, WRKY53,
WRKY54, WRKY61, WRKY62, WRKY65, WRKY7, WRKY71, WRKY74, WSIP2, WUS, XBAT31, XBAT35, XCP2, XDH2, XERO1, XIA, XIC, XID, XIE, XIF, XIG, XIH, XIJ, XIP1, XK-2, XLG2,
XPB1, XPB2, XRCC2, XRI1, XRN3, XT2, XTH1, XTH15, XTH20, XTH21, XTH28, XTH30, XTH31, XTH4, XTH9, XYL1, XYL4, XYP1, XYP2, Y14, YAB5, YAK1, YDA, YSL4, YSL6,
YSL7, YUC1, YUC10, YUC2, YUC3, YUC4, YUC5, YUC6, YUC8, ZAP1, ZAR1, ZAT11, ZAT6, ZCF125, ZCF61, ZF14, ZF2, ZFHD1, ZFP2, ZFP3, ZFP4, ZIFL2, ZIM, ZIP10, ZIP4,
ZIP5, ZKT, ZML2, ZTL, ZW18, ZW2, ZWI
